Organism: Homo sapiens
Source: Harmonizome dataset HuGE Navigator Gene-Phenotype Associations
Set type: phenotype
Association: gene-phenotype associations by automated GWAS curation
Measurement: genetic association by text-mining

Genes (22):
EPHB4, TGFB1, TGFBR2, ENG, IL1RN, TIMP4, BDNF, NBPF1, ACVRL1, IL17A, IL1A, MMP3, TNF, F5, ANGPTL4, IL6, VEGFA, F2, MMP9, SMAD4, IL1B, CDKN2B-AS1

Gene list: Intracranial Arteriovenous Malformations
